# Adenosquamous cell lung cancer

Organism: Homo sapiens
Source: DisGeNET, all sources
Class: Neoplastic Process

Score below 0.1, mostly text-mined (12):
EGFR KRAS CD274 AKT1 ALK BRAF ERBB2 FOXA1 KIF5B PIK3CA PTEN RET

UMLS: C0279557
